# transcription factor TFIIH core complex

Organism: Candidozyma auris
Source: Gene Ontology annotations
Aspect: cellular component
Evidence codes: IEA electronic annotation

The 7 subunit core of TFIIH that is a part of either the general transcription factor holo-TFIIH or the nucleotide-excision repair factor 3 complex. In S. cerevisiae/humans the complex is composed of: Ssl2/XPB, Tfb1/p62, Tfb2/p52, Ssl1/p44, Tfb4/p34, Tfb5/p8 and Rad3/XPD.

Genes annotated directly (2):
- CJI97_005197: part of, IEA
- CJI97_005481: part of, IEA

Identifier: GO:0000439
Synonyms: core TFIIH complex; SSL2-core TFIIH complex
Parent terms: is a RNA polymerase II transcription regulator complex
